Gene list: striated muscle myosin thick filament assembly (GO:0071688)
Species: Danio rerio
Database: FishEnrichr library GO Biological Process GeneRIF Predicted zscore
Set type: genes predicted for the term from their co-expression with genes already linked to it

Genes (94):
col2a1a ldb3a neurog1 cap2 epha4a notch3 zeb1b myh10 stac3 efemp2a col4a5 atp2a1 pdlim7 smyd1b zbtb16a nr2f1a myf6 actc2 dbx1b boc rapsn hspg2 tnnt3a plod1a smyd1a
smad1 ppp2r3a tpm4a igf2bp1 gli1 fgfr2 mdka col2a1b cav3 jam3b hsp90aa1.1 cavin4b nes myo1cb isl2a arxa rpl22 vgll4b mybpc2b frem3 hoxd4a fras1 dld slit3 mylpfa
col1a1b vdac2 inppl1a col18a1a slc6a9 dla nkx6-2 hoxb4a gamt hoxb8a myo18ab meis1b dmd col11a2 ascl1b hoxc9a fabp1b.1 atp1a2a fbn3 macf1a tmod4 myo18aa trim63a dtnba sgca
egfl6 vclb unc45b tnnt2c cdh2 rpl5a cav1 mef2ca nkx6-1 meis3 gli2a rock2a chrnd ngs smyhc1 lrrc39 msrb3 cdon col4a6
